Phenotype: increased circulating interferon-alpha level
Species: Mus musculus
Database: Mouse Genome Informatics, Mammalian Phenotype annotations of single-gene genotypes
Description: increase in the amount in the blood of one of the type I interferons produced by peripheral blood leukocytes or lymphoblastoid cells that has antiviral activity and activates natural killer cells and B cells
Identifier: MP:0008573
Synonyms: increased circulating alpha-IFN level; increased circulating alpha-Interferon level; increased circulating IFN-alpha level
Parent terms: is a abnormal circulating interferon-alpha level; is a increased circulating interferon type I level

Genes whose perturbation gives this phenotype (11):
- Adar (adenosine deaminase, RNA-specific): Adar<tm2Phs>/Adar<tm2Phs> PMID:19060901
- Ddx60 (DExD/H box helicase 60): Ddx60<tm1b(EUCOMM)Wtsi>/Ddx60<tm1b(EUCOMM)Wtsi> PMID:25981042
- Gpr183 (G protein-coupled receptor 183): Gpr183<tm1Lex>/Gpr183<tm1Lex> PMID:24386204
- Lsm3 (LSM3 homolog, U6 small nuclear RNA and mRNA degradation associated): Lsm3<em1Caox>/Lsm3<em1Caox> PMID:29706547
- Pik3cd (phosphatidylinositol-4,5-bisphosphate 3-kinase catalytic subunit delta): Pik3cd<m2Btlr>/Pik3cd<m2Btlr>
- Prf1 (perforin 1 (pore forming protein)): Prf1<tm1Sdz>/Prf1<tm1Sdz> PMID:15069016
- Rnf122 (ring finger protein 122): Rnf122<em1Caox>/Rnf122<em1Caox> PMID:27506794
- Siglech (sialic acid binding Ig-like lectin H): Siglech<tm1.1Ksat>/Siglech<tm1.1Ksat> PMID:22177923
- Trim38 (tripartite motif-containing 38): Trim38<tm1(KOMP)Vlcg>/Trim38<tm1(KOMP)Vlcg> PMID:26392463
- Ube2s (ubiquitin-conjugating enzyme E2S): Ube2s<tm1.1Smoc>/Ube2s<tm1.1Smoc> PMID:32814047
- Usp21 (ubiquitin specific peptidase 21): Usp21<tm1.1Jhy>/Usp21<tm1.1Jhy> PMID:24493797
